# platelet dense granule lumen

Organism: Homo sapiens
Source: Harmonizome dataset GO Cellular Component Annotations 2023
Set type: cellular component
Association: gene-cellular component associations from curated gene annotations
Measurement: association by literature curation

Genes (14):
APOH, CDC37L1, CLEC3B, CTSW, ECM1, FAM3C, ITIH3, ITIH4, LGALS3BP, RARRES2, SELENOP, SERPINA4, SPP2, TIMP3

Link: http://amigo.geneontology.org/amigo/term/GO:0031089
